# glucose import (GO:0046323)

Organism: Saccharomyces cerevisiae
Source: YeastEnrichr library GO Biological Process 2018
Set type: genes annotated to a Gene Ontology biological process

Genes (32):
GLK1, HXK2, HXT11, GAL2, ITR1, CIN10, HXT2, ITR2, YDL199C, HXT17, HXT7, HXT6, MAL31, HXT14, YFL040W, HXT15, MPH2, MPH3, MAL11, HXK1, STL1, HXT3, RGT2, HXT5, HXT4,
HXT16, HXT13, HXT1, SNF3, HXT8, HXT10, HXT9
